ifi27
Homo sapiens, Harmonizome dataset GeneRIF Biological Term Annotations

interferon, alpha-inducible protein 27.  (NCBI Entrez Gene Database, 3429)

Set type: biological term
Association: gene-biological term associations from literature-supported statements describing functions of genes
Measurement: association by literature curation

Genes (11):
BTG1, CCL2, CCR5, CLK1, CXCL10, GZMB, IFI27, IFNB1, IL1RN, TNFAIP3, TNFSF10
